GO term: methanethiol oxidase activity
Species: Bos taurus
Database: Gene Ontology annotations
Description: Catalysis of the reaction: methanethiol + O2 + H2O = hydrogen sulfide + formaldehyde + H2O2 + H+.
Identifier: GO:0018549
Parent terms: is a oxidoreductase activity, acting on a sulfur group of donors, oxygen as acceptor
Aspect: molecular function
Evidence codes: IEA electronic annotation

Genes annotated directly (1):
- SELENBP1 (selenium binding protein 1): enables, IEA
